GO term: peroxisome
Species: Saccharomyces cerevisiae S288C
Database: Gene Ontology annotations
Description: A small organelle enclosed by a single membrane, and found in most eukaryotic cells. Contains peroxidases and other enzymes involved in a variety of metabolic processes including free radical detoxification, lipid catabolism and biosynthesis, and hydrogen peroxide metabolism.
Identifier: GO:0005777
Parent terms: is a microbody
Child terms with annotated genes: peroxisomal membrane (44); peroxisomal matrix (22)
Aspect: cellular component
Evidence codes: EXP inferred from experiment; HDA high-throughput direct assay; IBA biological aspect of ancestor; IDA direct assay; IEA electronic annotation; IMP mutant phenotype

Genes annotated directly (116):
- AAT2 (aspartate transaminase AAT2): located in, IDA PMID:9288922; IMP PMID:9288922; IEA
- ADY3 (Ady3p): located in, IDA PMID:36164978
- AFR1 (Afr1p): located in, IDA PMID:36164978
- AIM11 (Aim11p): located in, HDA (existence overlaps cellular response to glucose stimulus) PMID:35563734
- AIM39 (Aim39p): located in, HDA (existence overlaps cellular response to glucose stimulus) PMID:35563734
- ALG14 (N-acetylglucosaminyldiphosphodolichol N-acetylglucosaminyltransferase anchoring subunit ALG14): located in, HDA PMID:35563734
- ATG36 (Atg36p): is active in, IDA PMID:22643220 | located in, IDA PMID:22643220; IEA
- AYT1 (acetyltransferase): located in, IDA PMID:36164978
- BET4 (Rab geranylgeranyltransferase BET4): located in, IDA PMID:27663510
- BNA4 (kynurenine 3-monooxygenase): located in, IDA PMID:36164978
- BUD16 (putative pyridoxal kinase BUD16): located in, IDA PMID:36164978
- CAT2 (carnitine O-acetyltransferase CAT2): is active in, IBA | located in, IDA PMID:18427809; IDA PMID:22375831; EXP PMID:7628448; IEA
- CDC48 (AAA family ATPase CDC48): is active in, IDA PMID:41076631
- CIT2 (citrate (Si)-synthase CIT2): located in, IDA PMID:16877773; EXP PMID:2181273; IDA PMID:25982115; IEA
- CSE4 (centromeric DNA-binding histone H3-like protein CSE4): located in, IDA PMID:36164978
- DAL7 (malate synthase DAL7): located in, IDA PMID:27678487
- DCI1 (putative dodecenoyl-CoA isomerase DCI1): located in, EXP PMID:10381339; EXP PMID:10455114; EXP PMID:10639339; IEA
- DMO2 (Dmo2p): located in, IDA PMID:36164978
- DNM1 (dynamin-related GTPase DNM1): is active in, IBA | located in, IDA PMID:16968746; IEA
- DPL1 (sphinganine-1-phosphate aldolase DPL1): located in, HDA PMID:35563734
- ECI1 (dodecenoyl-CoA isomerase): located in, IDA PMID:9813046; IDA PMID:9837886; IEA
- ESL2 (Esl2p): located in, IDA PMID:22375831; IEA
- FAA2 (medium-chain fatty acid-CoA ligase FAA2): located in, IDA PMID:8670886
- FAT1 (long-chain fatty acid transporter FAT1): is active in, IBA | located in, EXP PMID:11330068; IMP PMID:9660783; IEA
- FIS1 (Fis1p): located in, IDA PMID:16968746
- FOX2 (bifunctional hydroxyacyl-CoA dehydrogenase/enoyl-CoA hydratase FOX2): is active in, IBA | located in, IDA PMID:30131444; IEA
- FSH3 (putative serine hydrolase): located in, IDA PMID:36164978
- FZO1 (mitofusin): is active in, IDA PMID:38669296
- GID7 (glucose-induced degradation complex subunit GID7): located in, IDA PMID:36164978
- GLR1 (glutathione-disulfide reductase GLR1): located in, IDA PMID:36164978; IEA
- GMC2 (Gmc2p): located in, IDA PMID:36164978
- GPD1 (glycerol-3-phosphate dehydrogenase (NAD(+)) GPD1): located in, EXP PMID:14562095; IDA PMID:15210723; IEA
- GTO1 (omega-class glutathione transferase): located in, IDA PMID:16936141; IEA
- GYP8 (GTPase-activating protein GYP8): located in, IDA PMID:36164978
- IDP3 (isocitrate dehydrogenase (NADP(+)) IDP3): is active in, IBA | located in, IDA PMID:9452501
- IKI1 (Elongator subunit IKI1): located in, IDA PMID:36164978
- INP1 (Inp1p): located in, HDA PMID:14562095; IDA PMID:23900285
- LPX2 (Lpx2p): located in, IDA PMID:36164978
- LYS1 (saccharopine dehydrogenase (NAD+, L-lysine-forming)): located in, EXP PMID:26928762; EXP PMID:28928432; IEA
- MCM6 (MCM DNA helicase complex subunit MCM6): located in, HDA PMID:35563734
- MDH3 (malate dehydrogenase MDH3): located in, IDA PMID:1447211; IDA PMID:7628449; IEA
- MGT1 (methylated-DNA--protein-cysteine methyltransferase): located in, HDA PMID:35563734
- MIN6 (Min6p): located in, HDA PMID:26928762
- MLS1 (malate synthase MLS1): located in, IDA PMID:2211514; IDA PMID:27678487
- MMM1 (ERMES complex subunit MMM1): located in, HDA (existence overlaps cellular response to glucose stimulus) PMID:35563734
- MPC1 (pyruvate transporter MPC1): located in, IDA PMID:40012703
- MPC3 (mitochondrial pyruvate carrier): located in, IDA PMID:40012703
- MPS1 (serine/threonine/tyrosine protein kinase MPS1): located in, IDA PMID:36164978
- MTC4 (Mtc4p): located in, IDA (existence overlaps cellular response to oleic acid) PMID:27663510
- NAN1 (Nan1p): located in, IDA PMID:36164978
- NCS6 (Ncs6p): located in, IDA PMID:36164978
- NDL1 (Ndl1p): located in, IDA PMID:36164978
- NPY1 (NAD(+) diphosphatase): is active in, IDA PMID:11361135; IBA | located in, IEA
- NUD1 (Nud1p): located in, IDA PMID:36164978
- OPT2 (Opt2p): located in, IDA PMID:25130273
- PBP4 (Pbp4p): located in, IDA PMID:36164978
- PCD1 (8-oxo-dGTP diphosphatase): is active in, IBA | located in, IDA PMID:10922370; IEA
- PEX1 (AAA family ATPase peroxin 1): located in, HDA PMID:14562095; IEA
- PEX11 (Pex11p): located in, IDA PMID:20826455
- PEX13 (peroxin PEX13): located in, IEA
- PEX18 (Pex18p): located in, IDA PMID:9864360
- PEX19 (Pex19p): located in, IEA
- PEX21 (Pex21p): located in, IDA PMID:9864360; IEA
- PEX25 (Pex25p): located in, IDA PMID:20826455
- PEX27 (Pex27p): located in, IDA PMID:20826455
- PEX29 (Pex29p): located in, IDA PMID:27129769
- PEX3 (Pex3p): located in, IDA PMID:23900285; IEA
- PEX30 (peroxisome biogenesis protein): located in, HDA PMID:14562095; IDA PMID:27129769
- PEX35 (Pex35p): located in, HDA PMID:26928762
- PEX39 (peroxin PEX39): located in, IDA PMID:40739340
- PEX4 (E2 ubiquitin-protein ligase peroxin 4): is active in, IBA | located in, IDA PMID:1326082; IDA PMID:18644345
- PEX5 (Pex5p): located in, IDA PMID:15632140
- PEX6 (AAA family ATPase peroxin 6): located in, IDA PMID:12808025; IMP PMID:12808025
- PEX7 (Pex7p): located in, IDA PMID:15545321; IDA PMID:7535304; IDA PMID:7957058
- PEX9 (Pex9p): located in, IDA PMID:27663510
- PMU1 (putative phosphomutase): located in, IDA PMID:36164978
- PNC1 (nicotinamidase): located in, IDA PMID:12736687; EXP PMID:14562095; IEA
- POT1 (acetyl-CoA C-acyltransferase): is active in, IBA | located in, IDA PMID:19470242; EXP PMID:7754706; EXP PMID:8125978; IEA
- POX1 (acyl-CoA oxidase): is active in, IBA | located in, IEA
- PRE2 (proteasome core particle subunit beta 5): located in, IDA PMID:36164978
- PTC1 (type 2C protein phosphatase PTC1): located in, IDA PMID:35563734; IEA
- PTC5 (type 2C protein phosphatase PTC5): is active in, IDA PMID:32398688
- PXA1 (ATP-binding cassette long-chain fatty acid transporter PXA1): located in, IDA PMID:14533738; IEA
- PXA2 (ATP-binding cassette long-chain fatty acid transporter PXA2): located in, IDA PMID:27663510; IEA
- PXP1 (putative indolepyruvate decarboxylase family protein): is active in, IBA | located in, HDA PMID:26928762; IDA PMID:27392156
- PXP2 (Pxp2p): located in, IDA PMID:27392156
- PXP3 (Pxp3p): located in, IDA PMID:36164978
- RBG1 (GTP-binding protein RBG1): located in, IDA PMID:36164978
- RHO1 (Rho family GTPase RHO1): located in, IDA PMID:15596542
- RIM20 (Rim20p): located in, IDA PMID:36164978
- RMD5 (ubiquitin-protein ligase RMD5): located in, IDA PMID:27663510
- RMD6 (Rmd6p): located in, IDA PMID:35563734; IEA
- RPC10 (DNA-directed RNA polymerase core subunit RPC10): located in, IDA PMID:35563734; IEA
- SAN1 (ubiquitin-protein ligase SAN1): located in, HDA PMID:35563734
- SEN2 (tRNA splicing endonuclease subunit SEN2): located in, HDA (existence overlaps cellular response to oleic acid) PMID:35563734
- SHY1 (cytochrome oxidase assembly protein SHY1): located in, HDA PMID:35563734
- SPS19 (2,4-dienoyl-CoA reductase (NADPH)): is active in, IBA | located in, IEA
- STR3 (cystathionine beta-lyase STR3): located in, IDA PMID:11565790
- SWS2 (mitochondrial 37S ribosomal protein uS13m SWS2): located in, IDA PMID:36164978
- TAD3 (Tad3p): located in, IDA PMID:36164978; IEA
- TAF12 (Taf12p): located in, HDA PMID:35563734
- TES1 (palmitoyl-CoA hydrolase): located in, IDA PMID:10092594; IEA
- TOS3 (serine/threonine protein kinase TOS3): located in, IDA PMID:36164978
- TSR3 (ribosome biogenesis protein TSR3): located in, IDA PMID:36164978
- TYC1 (Tyc1p): located in, IDA PMID:36164978
- UBI4 (ubiquitin): located in, IDA PMID:22375831
- UBP15 (ubiquitin-specific protease UBP15): located in, IDA PMID:21665945; IEA
- VPS1 (dynamin-like GTPase VPS1): is active in, IBA | located in, IDA PMID:16520372
- VPS13 (membrane morphogenesis protein VPS13): located in, IDA PMID:28864540; IEA
- VPS34 (phosphatidylinositol 3-kinase VPS34): is active in, IBA | located in, IDA PMID:21121900
- YBR072C-A (uncharacterized protein): located in, IDA PMID:36164978
- YGR127W (uncharacterized protein): located in, IDA PMID:36164978
- YHL048C-A (uncharacterized protein): located in, HDA (existence overlaps cellular response to oleic acid) PMID:35563734
- YIL089W (uncharacterized protein): located in, HDA PMID:26928762
- YIP3 (Yip3p): located in, IDA PMID:35563734
- YMR158C-A (uncharacterized protein): located in, IDA PMID:36164978

Genes annotated directly: is active in, IBA (7):
- AHP1 (thioredoxin peroxidase AHP1)
- CTA1 (catalase A)
- CTT1 (catalase T)
- ERG8 (phosphomevalonate kinase)
- ICL1 (isocitrate lyase 1)
- IDP1 (isocitrate dehydrogenase (NADP(+)) IDP1)
- IDP2 (isocitrate dehydrogenase (NADP(+)) IDP2)

Further genes annotated to more specific terms (24):
PEX31, PEX10, ANT1, GPX1, PEX12, INP2, HMG1, PCS60, HMG2, LPX1, PEX22, PET9, PEX8, PEX14, HYR1, MSP1, PEX15, PEX32, PEX28, PLS1, PEX2, PEX17, PEX34, CVM1
